TIRBANIBULIN
Homo sapiens, DGIdb

Targets (4):
- SRC (SRC proto-oncogene, non-receptor tyrosine kinase): inhibitor; ChEMBL, GuideToPharmacology, MyCancerGenome, TALC, TdgClinicalTrial
- PTEN (phosphatase and tensin homolog): JAX-CKB
- LCK (LCK proto-oncogene, Src family tyrosine kinase): DTC
- FLT3 (fms related receptor tyrosine kinase 3): CIViC, JAX-CKB
